# CASP8

Organism: Homo sapiens
Source: miEAA, NPInter mature

microRNAs (21):
hsa-miR-874-3p, hsa-miR-105-3p, hsa-miR-374b-3p, hsa-miR-130b-3p, hsa-miR-143-3p, hsa-miR-144-3p, hsa-miR-4295, hsa-miR-296-3p, hsa-miR-374a-3p, hsa-miR-301a-3p, hsa-miR-301b-3p, hsa-miR-454-3p, hsa-miR-15a-3p, hsa-miR-106b-3p, hsa-miR-450b-3p, hsa-miR-29a-3p, hsa-miR-146b-3p, hsa-miR-96-3p, hsa-miR-3666, hsa-miR-130a-3p, hsa-miR-2053
